Spontaneous Rupture
Rattus norvegicus, Rat Genome Database disease ontology annotations

Tear or break of an organ, vessel or other soft part of the body, occurring in the absence of external force.

Identifier: DOID:9008810
Synonyms: Spontaneous Ruptures
Parent terms: is a Anatomical Pathological Conditions
Child terms with annotated genes: BCARD syndrome (1)
Evidence codes: ISO sequence orthology

Genes annotated directly (1):
- Col5a1 (collagen type V alpha 1 chain): ISO from CTD PMID:20635400

Further genes annotated to more specific terms (1):
- Plod3 (procollagen-lysine, 2-oxoglutarate 5-dioxygenase 3)
